GO term: synaptonemal complex disassembly
Species: Saccharomyces cerevisiae S288C
Database: Gene Ontology annotations
Description: The controlled breakdown of a synaptonemal complex.
Identifier: GO:0070194
Parent terms: is a cellular component disassembly; is a synaptonemal complex organization
Aspect: biological process
Evidence codes: IGI genetic interaction

Genes annotated directly (1):
- CDC5 (polo kinase CDC5): involved in, IGI with NDT80 PMID:18832066
